Organism: Danio rerio
Source: Alliance of Genome Resources disease annotations
Evidence codes: IEA electronic annotation

Associated genes (1):
- cd8a (CD8 subunit alpha): implicated via orthology, IEA based on CD8A (Hsa)

Disease: immunodeficiency 116
A T cell deficiency that is characterized by the onset of recurrent upper and lower respiratory tract infections in infancy or early childhood and that has material basis in homozygous mutation in the CD8-alpha gene on chromosome 2p12.
Identifier: DOID:0061082
Synonyms: CD8A-RELATED CONDITION; CD8 Deficiency, Familial
Parent terms: is a autosomal recessive disease; is a T cell deficiency
